Ferroptosis suppressors, FerrDb: gene and evidence
Organism: Homo sapiens

Fer1HCH: Reduced heavy chain levels caused severe mitochondrial defects and ferroptosis [Fer1HCH inhibits ROS, ROS promotes Ferroptosis; predicted; PMID 31568497]
AIFM2: A glutathione-independent ferroptosis suppressor. Pharmacological targeting of FSP1 strongly synergizes with GPX4 inhibitors to trigger ferroptosis [FSP1 promotes CoQ10, CoQ10 inhibits Lipid ROS, Lipid ROS promotes Ferroptosis; validated; PMID 31634899] A potent ferroptosis-resistance factor. Positively correlates with ferroptosis resistance [FSP1 promotes CoQ10, CoQ10 inhibits Lipid ROS, Lipid ROS promotes Ferroptosis; validated; PMID 31634900] AIFM2 blocks ferroptosis independent of ubiquinol metabolism [AIFM2 promotes ESCRT-III, ESCRT-III inhibits Ferroptosis; validated; PMID 31964528] Moreover, FSP1 knockdown annulled the inhibition of ginsenoside Rg1 on ferroptosis [AIFM2 inhibits Ferroptosis; validated; PMID 35774015] Elevated FSP1 protects KRAS-mutated cells from ferroptosis during tumor initiation [AIFM2 inhibits Ferroptosis; validated; PMID 36443441] Deregulated GPX4 and FSP1 contribute to SiO2-induced AEC2 ferroptosis [AIFM2 inhibits Ferroptosis; validated; PMID 36566325] FSP1 oxidizes NADPH to suppress ferroptosis [AIFM2 promotes NADPH, NADPH inhibits Ferroptosis; validated; PMID 37739993] Silencing FSP1 abrogated YTHDC1 knockdown-induced proliferation increase and ferroptosis resistance [AIFM2 inhibits Ferroptosis; validated; PMID 37903990] Our findings imply that FSP1 is a crucial suppressor of ferroptosis whose expression is partially dependent on NRF2 and that synergistically targeting both FSP1 and NRF2 may be a promising strategy for overcoming ferroptosis resistance in cancer [AIFM2 promotes CoQ10H2, CoQ10H2 inhibits Ferroptosis; validated; PMID 37633973] Interestingly, deletion of FSP1 remarkably abrogated CH&Desmo induced ferroptosis resistance (Fig. 3i, j), to a similar extent with 4-CBA treatment (Fig. 3c, d) [AIFM2 inhibits Ferroptosis; validated; PMID 37914914] Ferroptosis Suppressor Protein 1 Inhibition Promotes Tumor Ferroptosis and Anti-tumor Immune Responses in Liver Cancer [AIFM2 inhibits Ferroptosis; validated; PMID 36893885] Overexpression of FSP1 Ameliorates ferroptosis via PI3K/ AKT /GSK3β pathway in PC12 cells with Oxygen-Glucose Deprivation/Reoxygenation [AIFM2 promotes PI3K, PI3K promotes AKT, AKT inhibits GSK3β, GSK3β promotes Ferroptosis; validated; PMID 37529339] Interestingly, silence FSP1 could reverse TBX2-mediated ferroptosis inhibition and tumor-promoting effect [AIFM2 inhibits Ferroptosis; validated; PMID 39325362]
LAMP2: Knockdown promoted ferroptosis [LAMP2 promotes Cysteine, Cysteine promotes GSH, GSH inhibits Lipid ROS, Lipid ROS promotes Ferroptosis; validated; PMID 31672277] Lysosome-associated membrane protein-2 deficiency increases the risk of reactive oxygen species-induced ferroptosis in retinal pigment epithelial cells [LAMP2 promotes GSH, GSH inhibits Ferroptosis, LAMP2 inhibits Lipid ROS, Lipid ROS promotes Ferroptosis; validated; PMID 31672277]
ZFP36: ZFP36 plasmid impaired FBXW7 plasmid-induced HSC ferroptosis. Overexpression of Zfp36 impaired erastin- or sorafenib-induced ferroptosis [ZFP36 inhibits ATG16L1, ATG16L1 promotes Ferroptosis; validated; PMID 31679460] RNA-binding protein ZFP36/TTP protects against ferroptosis by regulating autophagy signaling pathway in hepatic stellate cells [ZFP36 inhibits iron levels, iron levels promotes Ferroptosis, ZFP36 inhibits Lipid ROS, Lipid ROS promotes Ferroptosis, ZFP36 promotes GSH, GSH inhibits Ferroptosis, ZFP36 inhibits MDA, MDA promotes Ferroptosis; validated; PMID 31679460] Moreover, ZFP36 could directly bound to acyl-CoA synthetase long-chain family member 4 (ACSL4) mRNA to decay its expression, thus negatively modulating ACSL4-mediated oxidative stress and ferroptosis [ZFP36 inhibits ACSL4, ACSL4 promotes Ferroptosis; validated; PMID 36435477]
PROM2: Induced by ferroptotic stress and promotes resistance to ferroptotic cell death. Facilitates ferroptosis resistance in mammary epithelial and breast carcinoma cells [Prominin2 promotes Ferritin-containing MVB, Ferritin-containing MVB inhibits Ferroptosis; validated; PMID 31735663] Together, these data indicate that cells can resist ferroptosis by activating p38 and, consequently, inducing prominin2 [PROM2 inhibits Ferroptosis; validated; PMID 34223704] In addition, PROM2 knockdown reduced xenograft tumor growth and exacerbated erastin-induced ferroptosis [ATF1 promotes PROM2, PROM2 inhibits Ferroptosis; validated; PMID 39098467]
CHMP5: Ferroptosis activators increase ESCRT-III subunits (e.g., CHMP5 and CHMP6). Knockdown of CHMP5 or CHMP6 sensitizes human cancer cells to ferroptosis [CHMP5 inhibits Ferroptosis; validated; PMID 31761326] Compared to the control shRNA group, suppressing CHMP5 or CHMP6 expression by shRNA increased erastin- or RSL3-induced cell death (Fig. 3B), indicating that ESCRT-III plays a pro-survival role in ferroptosis [CHMP5 inhibits HMGB1, HMGB1 promotes Ferroptosis; validated; PMID 31761326]
CHMP6: Ferroptosis activators increase ESCRT-III subunits (e.g., CHMP5 and CHMP6). Knockdown of CHMP5 or CHMP6 sensitizes human cancer cells to ferroptosis [CHMP6 inhibits Ferroptosis; validated; PMID 31761326] Compared to the control shRNA group, suppressing CHMP5 or CHMP6 expression by shRNA increased erastin- or RSL3-induced cell death (Fig. 3B), indicating that ESCRT-III plays a pro-survival role in ferroptosis [CHMP6 inhibits HMGB1, HMGB1 promotes Ferroptosis; validated; PMID 31761326]
CAV1: Cav-1 deficiency aggravated ferroptosis. Short hairpin RNA of Cav-1 promoted ferroptosis, which was ameliorated by Cav-1 overexpression [CAV-1 promotes xCT, xCT promotes GPX4, GPX4 inhibits Ferroptosis, CAV-1 inhibits RNS, RNS promotes Ferroptosis; validated; PMID 31877357] Higher expression of CAV1 inhibits ferroptosis of cancer cells in HNSCC [CAV1 inhibits Ferroptosis; validated; PMID 34874578] CAV1 alleviated CaOx stones formation via suppressing autophagy-dependent ferroptosis [CAV1 inhibits Ferroptosis; validated; PMID 36128191]
GCH1: Gch1 overexpression and its downstream metabolites BH4/BH2 rescue from ferroptosis. Inhibition of GCH1 activity can sensitize resistant cancer cells to ferroptosis induction [GCH1 promotes Phospholipid, Phospholipid inhibits Ferroptosis, GCH1 promotes CoQ10, CoQ10 inhibits Lipid ROS, Lipid ROS promotes Ferroptosis; validated; PMID 31989025] Genetic or pharmacological inhibition of GCH1 decreased BH4 and assisted erastin in cell death induction, lipid peroxidation enhancement, and ferrous iron accumulation [GCH1 promotes HO-1, HO-1 inhibits Ferroptosis, GCH1 promotes NRF2, NRF2 inhibits Ferroptosis, GCH1 promotes BH4, BH4 inhibits Ferroptosis; validated; PMID 35223839] GCH1 overexpression reduces DDP chemosensitivity of TNBC cells by inhibiting ferroptosis [GCH1 inhibits Ferroptosis; validated; PMID 38040194] GCH1 inhibited ferroptosis in LPS-stimulated macrophages, reduced macrophage toward to M1 polarization and inflammatory response [GCH1 promotes AMPK, AMPK inhibits Ferroptosis; validated; PMID 37735250]
SIRT3: These data indicate that inactivation of Sirt3 significantly sensitizes cells to p53-dependent ferroptosis upon ROS-induced stress [SIRT3 inhibits Ferroptosis; validated; PMID 33377976] Next, we found that knockout of Sirt3 (Sirt3-/-) promoted IVDD and poor pain-related behavioral scores via increasing oxidative stress-induced ferroptosis [SIRT3 inhibits Ferroptosis; validated; PMID 37099926] In addition, it was also found from the above results that knockdown either SIRT1 or SIRT3 expression would lead to an increase in the incidence of ferroptosis, which indicates that although SIRT1 and SIRT3 inhibit each other, either of them is indispensable, further confirming the overall attribute of the SIRT1-SIRT3 axis [SIRT3 promotes PINK1, PINK1 inhibits Ferroptosis; validated; PMID 38012584] Our data showed that knockout of SIRT3 resulted in a significant increase in ferroptosis, with increased levels of 4-hydroxynonenal (4-HNE) and downregulation of glutathione peroxidase 4 (GPX-4) in the mouse hearts [SIRT3 inhibits p53, p53 promotes Ferroptosis; validated; PMID 37408261] Inhibition of SIRT3 promoted RSL3-induced U251 and GBM4 cell ferroptosis in vitro [SIRT3 promotes SLC7A11, SLC7A11 inhibits Ferroptosis; validated; PMID 38395990]
DAZAP1: Furthermore, DAZAP1 significantly reduced cellular sensitivity to sorafenib (SF), which had been proven to be an inducer of ferroptosis by targeting the system Xc− [(DAZAP1/SLC7A11) inhibits Ferroptosis; validated; PMID 33358859]
PIR: Consequently, in cell cultures and xenograft mouse models, blocking PIR signaling enhances ferroptosis-mediated tumor growth suppression [PIR inhibits oxidative DNA damage, oxidative DNA damage promotes HMGB1, HMGB1 promotes ACSL4, ACSL4 promotes Ferroptosis; validated; PMID 33373853]
FTL: Ferritin upregulation prevents ferroptosis by mediating P53 and SLC7A11 expression [FTL inhibits p53, FTL inhibits SLC7A11, p53 promotes Ferroptosis, SLC7A11 promotes Ferroptosis; validated; PMID 33333054] Meanwhile, we also showed that apoferritin prevented MPTP-induced ferroptosis effectively by inhibiting the up-regulation of long-chain acyl-CoA synthetase 4 (ACSL4) and the down-regulation of ferroptosis suppressor protein 1 (FSP1) [FTL promotes FSP1, FSP1 inhibits Ferroptosis; validated; PMID 33997705] The expression levels of DPP4, FTH1, FER-1, FTL, CoQ10, NRF2 and other genes that inhibit ferroptosis were significantly down-regulated [FTL inhibits Ferroptosis; deduced; PMID 35919817] Knockdownof FTL triggered ferroptosis affects spiral artery remodelling [FTL inhibits Ferroptosis; validated; PMID 36446230] Ferritin confers protection against iron-mediated neurotoxicity and ferroptosis through iron chelating mechanisms in MPP+-induced MES23.5 dopaminergic cells [FTL inhibits Ferroptosis; deduced; PMID 36395957]
HCAR1: These observations support our hypothesis that HCAR1 and MCT1 are involved in the lactate-dependent ferroptosis resistance in tumor cells. Blocking the HCAR1/MCT1-Mediated Lactate Import Exacerbates Ferroptosis [(HCAR1/MCT1) inhibits (AMP/ATP), (AMP/ATP) promotes AMPK, AMPK inhibits SREBP1, SREBP1 promotes SCD1, SCD1 inhibits Ferroptosis, (HCAR1/MCT1) inhibits ACSL4, ACSL4 promotes Ferroptosis; validated; PMID 33296645]
SLC16A1: These observations support our hypothesis that HCAR1 and MCT1 are involved in the lactate-dependent ferroptosis resistance in tumor cells. Blocking the HCAR1/MCT1-Mediated Lactate Import Exacerbates Ferroptosis [(HCAR1/MCT1) inhibits (AMP/ATP), (AMP/ATP) promotes AMPK, AMPK inhibits SREBP1, SREBP1 promotes SCD1, SCD1 inhibits Ferroptosis, (HCAR1/MCT1) inhibits ACSL4, ACSL4 promotes Ferroptosis; validated; PMID 33296645]
RRM2: RRM2 exerts an anti-ferroptotic role in liver cancer cells by sustaining GSH synthesis [RRM2 promotes GSS, GSS promotes GSH, GSH inhibits Ferroptosis; validated; PMID 33372599] Identification of critical ferroptosis regulators in lung adenocarcinoma that RRM2 facilitates tumor immune infiltration by inhibiting ferroptotic death [RRM2 promotes glutathione, glutathione inhibits Ferroptosis, RRM2 inhibits iron accumulation, iron accumulation promotes Ferroptosis, RRM2 inhibits Lipid ROS, Lpid ROS promotes Ferroptosis, RRM2 inhibits MDA, MDA promotes Ferroptosis; validated; PMID 34648954]
NR4A1: Pharmacological inhibition of NR4A1 promotes ferroptosis in pancreatic cancer cells [NR4A1 promotes SCD1, SCD1 inhibits Ferroptosis; deduced; PMID 33271455]
PIK3CA: Notably, we found that cancer cells carrying PIK3CA activating mutation or PTEN deletion appeared to be more resistant to RSL3. These mutations lead to the activation of the oncogenic PI3K-AKT signaling pathway. Therefore, sustained activation of the PI3K-AKT-mTOR pathway protects cancer cells from ferroptotic cell death [PIK3CA promotes PI3K-AKT pathway, PI3K-AKT pathway inhibits Ferroptosis; deduced; PMID 33229547]
RPTOR: mTORC1, Instead of mTORC2, Suppresses Ferroptosis. short-hairpin RNA (shRNA)-mediated silencing of RAPTOR (a component of mTORC1) but not that of RICTOR (a component of mTORC2) sensitized MDA-MB-453 and BT474 cells to RSL3 [RAPTOR promotes mTORC1, mTORC1 promotes SREBP1, SREBP1 promotes SCD1, SCD1 inhibits Ferroptosis; deduced; PMID 33229547] mTORC1 inhibition sensitizes cancer cells or tumors to ferroptosis [RPTOR inhibits Ferroptosis; deduced; PMID 33707434] Collectively, these results indicate that mTORC1 attenuates ferroptosis by maintaining intracellular GPX4 activity and blocking lipid peroxidation [RPTOR promotes GPX4, GPX4 inhibits Ferroptosis; validated; PMID 36722887]
SREBF1: SREBP1 Protects Cells from Ferroptosis through SCD1 Activity [SREBP1 promotes SCD1, SCD1 inhibits Ferroptosis; validated; PMID 33229547] SREBF1 Upregulation Induced by BHLHE40 Protects PCa Cells from Ferroptosis via SCD1 [SREBF1 inhibits Ferroptosis; validated; PMID 38064101] Conversely, SREBP1 overexpression protected melanoma cells from ferroptosis induced by the combination of RSL3 with lorlatinib [SREBP1 promotes SCD, SCD inhibits Ferroptosis; validated; PMID 36889082] Finally, hepatic overexpression of Srebp1 rendered wild-type livers more resistant to I/R-induced injury (Figure 6J–M), but it had no protective effect in Me1-deficient mice (Figure 6N–Q), further conforming that SREBP1 suppresses hepatic ferroptosis in a ME1-dependent manner [SREBF1 promotes Me1, Me1 inhibits Ferroptosis; validated; PMID 36840630]
SREBF2: The lipogenesis regulator SREBP2 directly induces transcription of the iron carrier Transferrin (TF), reducing intracellular iron pools, reactive oxygen species, and lipid peroxidation, thereby conferring resistance to inducers of ferroptosis [SREBP2 promotes TF, TF inhibits ROS, ROS promotes Lipid peroxidation, Lipid peroxidation promotes Ferroptosis; validated; PMID 33203734]
FZD7: Conversely, FZD7 overexpression induced increased GPX4 mRNA and protein expression levels. FZD7 Marks a Cell Population Susceptible to GPX4 Inhibitors [FZD7 promotes GPX4, GPX4 inhibits Ferroptosis; validated; PMID 33172933] Furthermore, we verified that knockdown of FZD7 decreased the expression of GPX4 and overexpression of FZD7 increased the expression of GPX4, suggesting that FZD7 may inhibit ferroptosis by regulating the expression of GPX4 and plays a vital role in the onset and development of AKI [FZD7 promotes GPX4, GPX4 inhibits Ferroptosis; validated; PMID 38071893]
P4HB: Knockdown of these target genes sensitized cells to known ferroptosis inducers, while PACMA31, a previously reported inhibitor of P4HB, directly induced ferroptosis and was highly synergistic with erastin [P4HB inhibits ER stress, ER stress promotes Ferroptosis; deduced; PMID 33124817]
NT5DC2: Knockdown of these target genes sensitized cells to known ferroptosis inducers, while PACMA31, a previously reported inhibitor of P4HB, directly induced ferroptosis and was highly synergistic with erastin [NT5DC2 inhibits Ferroptosis; deduced; PMID 33124817]
BCAT2: Here, by using a high-throughput CRISPR/Cas9-based genetic screen in HepG2 hepatocellular carcinoma cells to search for metabolic proteins inhibiting ferroptosis, we identified a branched-chain amino acid aminotransferase 2 (BCAT2) as a novel suppressor of ferroptosis [BCAT2 inhibits Ferroptosis; validated; PMID 33097833] Overall, this study demonstrated that BCAT1/BCAT2 could alleviate MI-induced ferroptosis through the activation of the Keap1/Nrf2/HO-1 pathway and RUS exerted cardioprotective effects via BCAT1/BCAT2 [BCAT2 promotes (Keap1/Nrf2/HO-1), (Keap1/Nrf2/HO-1) inhibits Ferroptosis; validated; PMID 35326233]
